MULTISITE CHRONIC PAIN
Homo sapiens, Enrichr library GWAS Catalog 2025

Set type: genes mapped to variants associated with a trait
Resource: https://www.ebi.ac.uk/gwas

Genes (59):
ADGRB2 AFF3 AGO2 AMIGO3 ANAPC4 AOC1 ASTN2 BANK1 BBX BLTP3A CA10 CAMKV CEP120 CRTAC1 CTNNA2 DCC DYNC1I1 EXD3 FAF1 FAM120A FGF18 FOXP2 GABRB2 GMPPB ILRUN
KCND3 KNDC1 LEMD2 MAML3 MLLT10 MLN MON1B MRPS21 NMT1 NPM1 NUMB OLFM4 PLK2 PPCDC PRC1 PTK2 RBM6 RNF123 SDCCAG8 SDK1 SEMA3F SLC24A3 SLC25A13 SLC39A8 SNRPC
SORCS3 SOX11 SOX5 SOX6 SP4 STAG1 TRAIP UTRN ZCCHC4
